Organism: Caenorhabditis elegans
Source: WormBase anatomy annotations

Genes expressed here (1):
- dig-1 (Mesocentin): WBPaper00028377

Structure: SM2L.pap
post-embryonic cell of pedigree SM2L.pap
Identifier: WBbt:0007322
Parent terms: is a post-embryonic cell
